# negative regulation of mRNA metabolic process

Organism: Macaca mulatta
Source: Gene Ontology annotations
Aspect: biological process
Evidence codes: IEA electronic annotation

Any process that stops, prevents or reduces the frequency, rate or extent of mRNA metabolic process.

Genes annotated directly (1):
- PTBP1 (polypyrimidine tract binding protein 1): involved in, IEA

Further genes annotated to more specific terms (73):
- LRPPRC (leucine rich pentatricopeptide repeat containing)
- LARP1 (La ribonucleoprotein 1, translational regulator)
- METTL14 (methyltransferase 14, N6-adenosine-methyltransferase non-catalytic subunit)
- PABPC1 (poly(A) binding protein cytoplasmic 1)
- SRSF7 (serine and arginine rich splicing factor 7)
- AXIN2 (axin 2)
- UPF3A (UPF3A regulator of nonsense mediated mRNA decay)
- RBM46 (RNA binding motif protein 46)
- IGF2BP3 (insulin like growth factor 2 mRNA binding protein 3)
- IKBKE (inhibitor of nuclear factor kappa B kinase subunit epsilon)
- SAP18 (Sin3A associated protein 18)
- FBLL1 (fibrillarin like 1)
- ZFP36 (ZFP36 ring finger protein)
- HNRNPD (heterogeneous nuclear ribonucleoprotein D)
- ELAVL1 (ELAV like RNA binding protein 1)
- VIP (vasoactive intestinal peptide)
- E2F1 (E2F transcription factor 1)
- PAIP1 (poly(A) binding protein interacting protein 1)
- DND1 (DND microRNA-mediated repression inhibitor 1)
- LARP1B (La ribonucleoprotein 1B)
- DHX9 (DExH-box helicase 9)
- FAM76B (family with sequence similarity 76 member B)
- NBAS (NBAS subunit of NRZ tethering complex)
- TENT5A (terminal nucleotidyltransferase 5A)
- TENT4A (terminal nucleotidyltransferase 4A)
- ADARB2 (adenosine deaminase RNA specific B2 (inactive))
- MEIOC (meiosis specific with coiled-coil domain)
- MYD88 (MYD88 innate immune signal transduction adaptor)
- TARDBP (TAR DNA binding protein)
- TRAF5 (TNF receptor associated factor 5)
- DAZL (deleted in azoospermia like)
- PKP3 (plakophilin 3)
- TRAF2 (TNF receptor associated factor 2)
- A1CF (APOBEC1 complementation factor)
- C1QBP (complement C1q binding protein)
- ELAVL4 (ELAV like RNA binding protein 4)
- TOB1 (transducer of ERBB2, 1)
- RBM20 (RNA binding motif protein 20)
- TENT5D (terminal nucleotidyltransferase 5D)
- TENT5B (terminal nucleotidyltransferase 5B)
- IGF2BP1 (insulin like growth factor 2 mRNA binding protein 1)
- PRRC2A (proline rich coiled-coil 2A)
- APOBEC1 (apolipoprotein B mRNA editing enzyme catalytic subunit 1)
- ZC3H14 (zinc finger CCCH-type containing 14)
- SRSF6 (serine and arginine rich splicing factor 6)
- EIF4ENIF1 (eukaryotic translation initiation factor 4E nuclear import factor 1)
- DHX34 (DExH-box helicase 34)
- ANGEL2 (angel homolog 2)
- U2AF2 (U2 small nuclear RNA auxiliary factor 2)
- HNRNPAB (heterogeneous nuclear ribonucleoprotein A/B)
- RBM47 (RNA binding motif protein 47)
- HNRNPU (heterogeneous nuclear ribonucleoprotein U)
- FXR1 (FMR1 autosomal homolog 1)
- BOLL (boule homolog, RNA binding protein)
- TIRAP (TIR domain containing adaptor protein)
- SLIRP (SRA stem-loop interacting RNA binding protein)
- SRSF10 (serine and arginine rich splicing factor 10)
- THRAP3 (thyroid hormone receptor associated protein 3)
- TRAF3IP2 (TRAF3 interacting protein 2)
- QKI (QKI, KH domain containing RNA binding)
- A0A1D5RGM0
- MAPKAPK2 (MAPK activated protein kinase 2)
- CSDE1 (cold shock domain containing E1)
- PCBP4 (poly(rC) binding protein 4)
- IGF2BP2 (insulin like growth factor 2 mRNA binding protein 2)
- SYNCRIP (synaptotagmin binding cytoplasmic RNA interacting protein)
- LOC100271729 (uncharacterized LOC100271729)
- TENT5C (terminal nucleotidyltransferase 5C)
- SRSF9 (serine and arginine rich splicing factor 9)
- RBM24 (RNA binding motif protein 24)
- PKP1 (plakophilin 1)
- SRSF4 (serine and arginine rich splicing factor 4)
- NOCT (nocturnin)

Identifier: GO:1903312
Synonyms: down regulation of mRNA metabolic process; down regulation of mRNA metabolism; down-regulation of mRNA metabolic process; down-regulation of mRNA metabolism; downregulation of mRNA metabolic process; downregulation of mRNA metabolism
Parent terms: is a negative regulation of RNA metabolic process; is a regulation of mRNA metabolic process
Regulates: negatively regulates mRNA metabolic process
Child terms with annotated genes: negative regulation of mRNA processing (11); negative regulation of mRNA modification (1); negative regulation of mRNA catabolic process (63)
